KLF3 (KLF transcription factor 3)
Homo sapiens, ChEA3 tissue library, urinary

Content: genes co-expressed with the factor in samples of this tissue

Co-expressed genes (299):
KLF5, SERINC5, TCP11L2, TMEM154, DAPP1, ELF1, TET2, PRDM2, ELK4, NCOA3, ATP11B, SACK1B, ARHGAP32, SLK, CBLB, EHF, AHR, POF1B, IKZF2, N4BP1, HIVEP2, GSK3B, ARAP2, MAST4, RP11-56B16.1,
NIPAL2, ETV6, MPZL2, ATP8B1, MAML3, EFCAB14, SLC38A2, TP63, SEC24B, SOS1, NIPAL1, DUOXA1, MPZL3, PTK6, FAT1, FRYL, KDM5B, RP11-393I2.2, REL, CARD6, NPAS2, CTNND1, TMOD3, BNIP3P40, RAB11FIP1P1,
RP11-274B21.1, SATB1, RP11-332O19.2, AGO4, FOSL2, PTBP3, SMAD3, USF3, RAPGEFL1, LRRFIP1, CAST, KDM3A, SESTD1, ETV3, SDR42E1, TET3, GAREM1, LRATD1, FAM110C, MARF1, EP300, DUOX1, CRYBG1, PIK3C2B, C1orf116,
RAPH1, NFE2L2, SLC25A39P1, TMEM165, ADGRF4, RASSF5, TUT7, LHFPL2, SIDT1, ZNF217, DDI2, RP11-82O19.2, GPD2, IRF6, CD96, ATOSA, TC2N, CILK1, RIPK3, NDUFS5P1, HS3ST1, TRERF1, RAB22A, HECA, MFSD6,
ENTPD3, IL20RA, CD46, SLC12A6, CLOCK, RP11-470B22.1, SPG11, CAP2P1, LYST, GCSAM, RPS12P26, GCSAML, SLFN5, RC3H1, ZDHHC13, BRAF, NCOA2, RFX7, ZDHHC20, RIOK3, ZBTB7C, FHIP1A, BICRAL, OSBPL2, SNX33,
ZFC3H1, EDEM1, IRF2, BNIP3P39, ESRP1, RPL9P30, CORO2A, VPS4B, MAP3K8, MCTP2, TMEM87B, HPGD, GCOM1, ST3GAL5, CDCA4P1, MTCO1P11, TMPRSS4, FXYD3, CNST, MXD1, TRAK1, NECTIN1, LNX2, BRWD3, RAB27B,
SETD2, RP11-420A21.1, SPATA31G1, RALGAPB, ZNF41, RP11-56B16.2, HIVEP1, B3GNT5, SYF2P2, ADAD1P2, RNF111, ERN1, RAB25, BICDL2, PERP, PRDM1, ELL2, THRB, PUM2, KMT2E, DGKA, GBP2, STK24, ABLIM1, FOXQ1,
RP11-255H23.2, KPNA4, CD55, DENND2D, LYPD6B, SGPL1, IL1RN, ZNF436, ABHD5, RP11-812I20.2, MAP3K5, GRHL2, MAP4K5, BMP3, PRKCH, CENPUP2, RP11-488L18.4, RHBDL2, LRRC1, LGALS8, ITSN2, SKIL, ZNF626, CCNG2, FAM174B,
VPS13D, MTF1, AGR2, KIAA1217, SPRED2, LY75, KMT2C, SH3GLB1, AKAP13, NECTIN4, NIPAL4, CEMIP2, LNPEP, TNKS2, RP11-925D8.3, CHD2, RP11-147I3.1, PIK3R1, ADGRF1, EOGT, RP5-1049G16.4, SERINC3, PSME4, MTCO3P11, SLC38A1,
RABGAP1L, ADAM10, DENND1B, AAK1, HK2, ZBTB1, CAPNS2, BCAS1, TMC7, RP11-526D8.11, GRHL3, BCL6, RP13-104F24.1, FBXO38, CTD-2010I16.1, BNIP3P27, RP11-793H13.12, ARPC2, BMPR2, RNF149, TRIM29, TNS4, RP11-454F8.2, ERBB3, CNOT6L,
OXR1, CYP4F12, KHNYN, PEX13, CCSER1, CDH1, ZNF292, MCC, MTCYBP3, SLAIN2, TNFRSF21, RP11-354B3.1, GNA15, MARCKSL1P1, BNIP3P10, ASH1L, NFAT5, ATF7IP, MOB3C, NAALADL2, INPP4B, RP11-162G10.1, CTC-527H23.1, RBL2, ARFGEF1,
PGM2, DTX4, SYTL1, RELCH, ZNF561, SRPX2, AC003989.4, AC093162.5, STRN, RP11-792A8.3, PTGS2, INPP1, CROT, BLCAP, RGS17P1, RP11-22C11.1, TBX3, RP11-507K12.1, PDS5A, RP11-314N13.10, CYB5R2, RPL18P10, MAPK13, DOCK9
